# BIIB021

Organism: Homo sapiens
Source: Probes & Drugs

Targets (7):
- TRAP1 (TNF receptor associated protein 1): biochemical pActivity 7.05
- CARM1 (coactivator associated arginine methyltransferase 1): inhibitor; biochemical pActivity 8.0
- HSP90B1 (heat shock protein 90 beta family member 1): biochemical pActivity 6.75
- HSP90AA1 (heat shock protein 90 alpha family class A member 1): inhibitor; biochemical pActivity 8.7; cellular pActivity 8.06
- CDK4 (cyclin dependent kinase 4): cellular pActivity 6.56
- CDK6 (cyclin dependent kinase 6): cellular pActivity 6.51
- HSP90AB1 (heat shock protein 90 alpha family class B member 1): inhibitor; biochemical pActivity 8.02; cellular pActivity 7.47
